CDX4 (caudal type homeobox 4)
Homo sapiens, ChEA3 tissue library, all tissues

Content: genes co-expressed with the factor in samples of this tissue

Co-expressed genes (300):
GET1P1, IFITM1, GALP, LIM2, GAL, GLIPR1L1, AC004556.1, AC226119.4, NANOGP8, AC073476.1, GDF3, RP11-277E18.2, NOP16, ABHD12B, SMS, NODAL, PSMB5, VENTXP3, SIVA1, RPL39L, AL590763.16, NANOG, MT-ND4L, PSMB1, SNRPEP5,
POLR2I, ATP5MC1, TIMM10, CRYGEP, CFAP95, SNRPD2, COA3, GADD45GIP1, SSBP1, HSD17B10, EIF4A1P12, PSMB6, EIF5A, SLC25A5, PRDM14, CSTF2, SUPT16HP1, H2AZ1, TOMM5, EEF1E1, RP11-395L14.17, TIMM23, INMT-MINDY4, NDUFAB1, SNRPEP10,
PRELID1P4, MRPL27, DIAPH2, NDUFS6, AC005740.3, MIF, GMNN, FABP5P1, SNRPCP10, CDC123, PALM3, PRDX4, PSMB3, FAM162B, MRPL14, DPPA2, PSMC1P1, RP11-404P21.9, NRN1L, RP11-240B13.2, TIMCC, HHIPL2, SNRPC, RIDA, RAN,
SLC39A2, C13orf42, MAD2L2, CKS1B, POLR2F, HSPE1P8, NUDT15, TIMM9P2, TMSB4X, HSPE1P6, EIF4A3, NME1, SHISAL2B, TIMM13, EBP, HMGB3, PSMA2, PSMB7, CTC-360G5.8, DRG1, MCTS1, TMEM208, ZIC3, EIF4EBP1, RP1-273G13.2,
NHP2, ELOF1, RCHY1, AC009133.22, PIN4, SNRPE, BCCIP, PSMD11, VRTN, AIMP2, SNRPG, CLDN6, PSMA4, EXOSC3, PINX1, SLIRP, TMEM11, CTD-2537I9.19, TSR2, HPDL, APEX1, SLC7A3, NQO2, AADAT, RPS10P20,
NOL12, SET, SMIM20, TRIAP1, PSMD10, H1-3, PSMA3, KRT8P31, PLS3, MRPL15, RBPMS2, PDHB, C1QBP, PIR, ZFP42, RTP1, HMGB1P11, PSMC4, PRDX1, CHCHD4, POLR3K, EMC6, PSMC6, RP11-155G14.1, EXOSC5,
MRPL11, RP11-646D13.1, EPHX3, ANKRD35, PSMC5, EIF2S3, NDUFAF5, MRPL51, STRA13, POP7, RBM8A, C14orf119, CENPM, POMP, HHLA1, MRPL54, ZSCAN10, NDUFA8, DCAF13, WNT3A, SNRPF, KRT18P58, ARSL, ENY2, G3BP1,
SUB1P4, NDUFA1, B3GNT7, TIMM21, PSMC3, MFAP2, BFSP2, ZNRD2, GRPEL1, KNOP1, ATP5PBP5, PSMD8P1, TIMP4, RANP6, TNMD, EXOSC9, CTD-3107M8.2, TTC1, GTF2A2, MRPL41, CRIPTO, PRAC2, PMF1, RPL21P41, GCSH,
MELK, ZFR2, LSM3, CNIH4, MRPS23, RP11-81A1.3, RPA3, ABT1, PHB1, LSM7, RASL11B, DENR, FST, DNAJA1P3, MRPL37, NDUFV2, PSMD14, PSMA7, DUSP23, CNPY2, NDUFB6, LSM5, SNRPN, DCPH1, CTD-2323K18.2,
SELENOH, CCDC172, POLR1C, WDR43, NOP10, SCGB3A2, L1TD1, SNRPB, APOO, SMN1, RP11-144C15.1, SPATC1L, PSMD4, RPS3P2, OSTCP4, NR6A1, TSR1, MRPL13, GUCA1A, POLR2K, TMEM88, SNRNP40, TIMM8A, PSMC2, GLRX3,
CATSPER3, SEPHS1, WI2-89927D4.1, MRPS18A, RNASEH2A, DTYMK, RHOXF1P1, C12orf56, GTF3C6, SINHCAFP2, TRIML2, CTB-147C22.3, BTBD6P1, EIF6, MTFP1, ATP5F1B, LYSET, UBE2T, NUDC, SF3A3, NKX1-2, THOC3, PDIA3, VASH2, MAGEB17,
LIN28B, DPY30, SNRPEP7, AC016577.1, MRPS7, CCDC137, METTL5, GINS2, MRPL28, SCAND1, RPL30P3, ZWINT, MT-CYB, ATP5PB, HAUS7, PCLAF, CACYBP, TRMU, UQCRH, SNRNP25, LRR1, PPM1AP1, DPH3P1, TFAP2C, USP44
